GO term: clathrin binding
Species: Candida dubliniensis CD36
Database: Gene Ontology annotations
Description: Binding to a clathrin heavy or light chain, the main components of the coat of coated vesicles and coated pits, and which also occurs in synaptic vesicles.
Identifier: GO:0030276
Parent terms: is a protein binding
Child terms with annotated genes: clathrin light chain binding (1)
Aspect: molecular function
Evidence codes: IEA electronic annotation

Genes annotated directly (2):
- CD36_13020 (uncharacterized protein): enables, IEA
- SLA2 (Sla2p): enables, IEA

Further genes annotated to more specific terms (1):
CHC1
